Set: NR2F1 human tf ARCHS4 coexpression
Species: Homo sapiens
Database: Enrichr library ARCHS4 TFs Coexp
Set type: genes whose expression correlates most with the named gene across public RNA-seq samples
Resource: http://amp.pharm.mssm.edu/archs4

Genes (299):
ABAT, ABI2, AC009336.19, ADAMTS7, ADCYAP1R1, ADGRB2, ADGRG1, ADGRL1, ADGRL3, AFF2, AGAP1, ANKRD13B, APC2, APCDD1, APLP1, ARHGAP21, ARHGEF17, ARHGEF25, ARHGEF40, ARK2C, ARNT2, ARVCF, ATF4P3, ATN1, ATP1B2,
ATP9A, AUTS2, B4GALNT4, B4GAT1, BASP1, BCORL1, BEX3, BMERB1, BOC, BRSK1, BRSK2, C14orf132, C1QL4, CACNA1G, CACNG7, CADM3, CADM4, CAMTA1, CBARP, CCNI, CDH2, CDH4, CDK5R1, CELF3, CELSR2,
CERS1, CLIP2, CLIP3, CNR1, CNTFR, CNTNAP1, COL4A5, COL4A6, CORO2B, CRB2, CRMP1, CSNK1E, CSPG5, CSRNP3, CTIF, CTNNA2, CTNND2, CUX2, CYP26C1, DACH1, DBN1, DCHS1, DCLK1, DCLK2, DDR1,
DIP2C, DKK2, DLG4, DNAAF9, DNER, DPYSL3, DPYSL4, DPYSL5, DRAXIN, DTX3, DTX4, DYNC1LI2, DZIP1, EBF3, EDNRA, EFS, ELAVL3, EMILIN3, ENC1, EPHA5, EPHB2, FAM131B, FAM168A, FAM171A1, FAM171A2,
FAM181B, FAM219A, FAT4, FEZ1, FGD1, FGFR3, FJX1, FKBP10, FOXA2, FRMD4A, FZD1, FZD10, FZD2, FZD3, GABBR1, GAREM2, GDI1, GNAO1, GNB1, GPC1, GPR173, GPRIN1, GPSM1, GRIK4, GRM3,
HES4, HES5, HNRNPA3P5, HOXA4, HOXB9, HOXD1, HOXD10, HS6ST1, HSPA12A, ID4, IGDCC3, IGFBPL1, IGLON5, ILDR2, IRX1, ITSN1, KCNQ2, KHSRP, KIAA1549, KIF1A, KIF1B, KIF3C, LLGL1, LMX1A, LRIG1,
LRRC4B, LTBP4, MACROH2A2, MAGED1, MAGED4, MAGED4B, MAP2, MAPK4, MAPK8IP1, MAPT, MATCAP1, MEGF8, MEIS3, MEOX2, MID1, MLLT1, MPP2, MSANTD3-TMEFF1, MTCL2, MYEF2, NCAM1, NCAN, NDN, NDRG4, NECAB2,
NEFL, NEO1, NES, NFATC4, NHLH2, NKAIN1, NLGN2, NLGN3, NNAT, NOVA1, NPAS3, NR2F2, NREP, NRXN2, NSG2, NTM, NTRK2, NYAP1, OLIG3, PAK3, PALM, PBX1, PCDHGC3, PCGF2, PEA15,
PFN2, PIK3R2, PIP4K2B, PLPP3, PLPPR3, POU3F2, POU3F3, POU3F4, PRR36, PRRC2B, PRRT2, PSMD10P1, PTCH1, PTMS, PTPRD, PTPRS, RAB6B, RBFOX2, RCOR2, RFX4, RGMA, RP11-252O18.3, RP3-403A15.5, RP4-614O4.11, RTL6,
RTL8C, RTN4, RUFY3, SAMD14, SBK1, SCD5, SDC3, SDCBPP2, SDK2, SELENON, SEMA5B, SEPTIN10P1, SEPTIN11, SEPTIN3, SETBP1, SEZ6L2, SHC2, SHC3, SIX1, SLC16A2, SLC22A17, SLC25A23, SLC35E2B, SLIT1, SMARCD3,
SNRNP27, SORCS2, SOX1, SOX12, SOX2, SOX21, SOX9, SRGAP3, ST8SIA2, STMN3, STMN4, STOX2, SV2A, SYT11, TAGLN3, TCAF1, TCEAL7, TCEAL9, TGFB2, THRA, TLE1, TMEM178B, TMSB15A, TMTC2, TNPO2,
TP53I11, TPBG, TRIL, TSPAN11, TSPAN18, TSPAN5, TTYH1, TTYH3, TUBA1A, TUBB2A, TUBB2B, VANGL2, WASF3, WIF1, WLS, WNT7B, WSCD1, ZCCHC24, ZFTA, ZIC1, ZNF423, ZNF503, ZNF532, ZNF608
